# intussusception

Organism: Homo sapiens
Source: Harmonizome dataset DISEASES Text-mining Gene-Disease Association Evidence Scores
Set type: disease
Association: gene-disease associations from automated text-mining of biomedical literature
Measurement: association by text-mining

OMIM mapping confirmed by DO. [SN]. (Human Disease Ontology, DOID_8446)

Genes (77):
ZNF185 EPB41L5 APOLD1 PPT2 STK11 GCG VEGFA PTPRN2 CD79A PIN4 TIMM13 TUBE1 CAMP DMP1 TECR SMARCAL1 FAS LAX1 RRAS OR10K2 CD34 MRPL58 PGRMC1 DLX5 MATN1
INVS GNS SEMG1 MAP9 TNFRSF4 NOTCH1 THBS2 NDUFS2 RDH11 SLC26A3 OR10R2 EPHB4 SALL4 ALK EFNB2 BMPR1A TPM3 F8 ANO1 ALB CFTR PGM1 NCOA1 TFF3 PDGFB
GAST SERPINA4 ANOS1 DAXX THY1 KDR SLC17A5 CLDN5 MUTYH PTEN C1S SERPINA7 NDUFS7 IARS1 PYY SMARCA4 SMUG1 LIG3 CXCL12 SMARCA2 CTRL FLT1 KRT7 CSN1S1 DIABLO
CDH5 FOXM1
